Organism: Xenopus laevis
Source: Alliance of Genome Resources disease annotations
Evidence codes: IEA electronic annotation

Associated genes (12):
- eng.L (endoglin L homeolog): implicated via orthology, IEA based on ENG (Hsa)
- eng.S (endoglin S homeolog): implicated via orthology, IEA based on ENG (Hsa)
- flt1.L (fms-related tyrosine kinase 1 L homeolog): marker via orthology, IEA based on FLT1 (Hsa)
- flt1.S (fms-related tyrosine kinase 1 S homeolog): marker via orthology, IEA based on FLT1 (Hsa)
- il6.L (interleukin 6 L homeolog): implicated via orthology, IEA based on IL6 (Hsa)
- il6.S (interleukin 6 S homeolog): implicated via orthology, IEA based on IL6 (Hsa)
- kdr.L (kinase insert domain receptor L homeolog): marker via orthology, IEA based on KDR (Hsa)
- kdr.S (kinase insert domain receptor S homeolog): marker via orthology, IEA based on KDR (Hsa)
- krasl.L (KRAS proto-oncogene, GTPase like L homeolog): implicated via orthology, IEA based on KRAS (Hsa)
- krasl.S (KRAS proto-oncogene, GTPase like S homeolog): implicated via orthology, IEA based on KRAS (Hsa)
- vegfa.L (vascular endothelial growth factor A L homeolog): marker via orthology, IEA based on VEGFA (Hsa)
- vegfa.S (vascular endothelial growth factor A S homeolog): marker via orthology, IEA based on VEGFA (Hsa)

Disease: arteriovenous malformations of the brain
A central nervous system benign neoplasm that derives from endothelial cells and that is located in the brain.
Identifier: DOID:0060688
Synonyms: BAVM; Cerebral Arteriovenous Malformation; cerebral arteriovenous malformations; congenital intracranial arteriovenous malformations; intracranial arteriovenous malformation; intracranial arteriovenous malformations
Parent terms: is a central nervous system benign neoplasm; is a arteriovenous malformation; is a intracranial arterial disease; is a Central Nervous System Vascular Malformations
